# ATF3_A549_hg19_2 (part 2 of 2)

Organism: Homo sapiens
Source: Harmonizome dataset ENCODE Transcription Factor Binding Site Profiles
Set type: transcription factor binding site profile
Association: gene-transcription factor binding site profile associations by binding of transcription factor near transcription start site of gene in cell line
Measurement: transcription factor DNA-binding by ChIP-seq

Genes, continued:
MTF2, MTFMT, MTFP1, MTG1, MTG2, MTHFD1, MTHFD2, MTHFS, MTHFSD, MTIF2, MTMR4, MTMR9, MTNAP1, MTOR, MTR, MTREX, MTRFR, MUC1, MUL1, MUM1, MUS81, MVK, MXD1, MXI1, MYADM,
MYBBP1A, MYC, MYCBP2, MYG1, MYH7B, MYL12A, MYL6, MYL6B, MYNN, MYO19, MYO1E, MYO9A, MYOF, MYPOP, MZF1, MZT2A, NAA20, NAA38, NAA40, NAA50, NAB2, NABP1, NABP2, NACA, NACC1,
NAE1, NAGK, NAGLU, NAGPA, NAIF1, NANS, NAPA, NARF, NAT10, NAT14, NBAS, NBN, NBPF1, NBR1, NBR2, NCAPD2, NCAPD3, NCBP3, NCEH1, NCOA3, NCOA7, NCOR1, NCSTN, NDEL1, NDOR1,
NDRG1, NDUFA11, NDUFA12, NDUFA2, NDUFA3, NDUFA5, NDUFAB1, NDUFAF1, NDUFAF3, NDUFAF5, NDUFAF7, NDUFAF8, NDUFB1, NDUFB10, NDUFB3, NDUFB8, NDUFC2, NDUFC2-KCTD14, NDUFS1, NDUFS3, NDUFS4, NDUFS5, NDUFS6, NDUFS7, NDUFV1,
NEAT1, NECAP1, NECAP2, NECTIN2, NEK10, NEK2, NEK6, NEK8, NEK9, NELFB, NEMF, NEURL2, NEURL4, NF1, NFAT5, NFE2L1, NFE2L2, NFIA, NFKBIA, NFKBIB, NFKBID, NFKBIL1, NFS1, NFU1, NFX1,
NFYB, NGRN, NHEJ1, NHLRC2, NIF3L1, NIP7, NIPAL3, NIPSNAP3A, NKAP, NKAPP1, NKIRAS1, NKIRAS2, NLE1, NLRX1, NME1, NME1-NME2, NME2, NME3, NMNAT1, NMT1, NNMT, NOB1, NOC3L, NOC4L, NOL10,
NOL11, NOL12, NOL7, NOL8, NOL9, NOLC1, NOM1, NOP10, NOP16, NOP2, NOP53, NOP56, NOP58, NOPCHAP1, NOSIP, NOTCH1, NOTCH2NLA, NOTUM, NOXA1, NPAS1, NPAS4, NPDC1, NPLOC4, NPM1, NPM3,
NPRL3, NQO1, NR1D1, NR1H2, NR2C1, NR2F1, NR4A2, NR5A2, NR6A1, NRDC, NRN1L, NRSN2, NSA2, NSFL1C, NSL1, NSMCE2, NSMCE3, NSUN4, NT5C, NT5DC2, NTHL1, NUCKS1, NUCLEOLIN, NUDCD1, NUDCD2,
NUDT16L1, NUDT19, NUDT5, NUDT6, NUDT9, NUF2, NUFIP2, NUMA1, NUMB, NUMBL, NUP107, NUP133, NUP155, NUP188, NUP205, NUP214, NUP35, NUP37, NUP42, NUP54, NUP62, NUP85, NUP88, NVL, NXT2,
ODAD1, ODAD4, ODF2, ODR4, OGA, OGFOD2, OGT, OLMALINC, OPA1, OPN3, OPTN, ORMDL1, ORMDL3, OSBP, OSBPL9, OSCAR, OSGEP, OSGEPL1, OSGIN1, OSGIN2, OTUB1, OTUD6B, OTUD7B, OTULIN, OVCA2,
OXLD1, OXNAD1, P2RY11, P3H4, P4HB, PA2G4, PABIR1, PABPN1, PACS1, PAF1, PAFAH1B2, PAFAH1B3, PAFAH2, PAGR1, PAIP2, PAK1IP1, PAK4, PALB2, PAMR1, PAN2, PANK1, PANK2, PAPPA, PARD6A, PARK7,
PARP2, PARP6, PARPBP, PAXBP1, PBLD, PBX3, PCBD2, PCBP1, PCBP1-AS1, PCBP2, PCGF1, PCGF2, PCID2, PCIF1, PCM1, PCNA-AS1, PCNP, PCNX3, PCNX4, PCYT1A, PDAP1, PDCD2L, PDCD6, PDCD6IP, PDCD7,
PDCL3, PDE12, PDE4A, PDE8A, PDK1, PDK2, PDPK1, PDRG1, PEAK1, PEAR1, PEF1, PELP1, PEMT, PEPD, PER1, PER2, PET100, PEX1, PEX12, PEX13, PEX14, PEX16, PEX3, PEX39, PFAS,
PFDN1, PFDN4, PFDN5, PFKM, PFN1, PGAM1, PGAM5, PGBD2, PGBD4, PGD, PGP, PGRMC2, PHAX, PHB1, PHB2, PHF1, PHF12, PHF21A, PHF23, PHF5A, PHLDA1, PHPT1, PHRF1, PI4KA, PI4KB,
PIERCE1, PIF1, PIGB, PIGC, PIGF, PIGL, PIGO, PIGW, PIH1D1, PIKFYVE, PINK1, PIP4K2B, PIP4P1, PIP5K1A, PIP5KL1, PITPNM1, PJVK, PKM, PKN3, PKP4, PLAUR, PLCB4, PLCD3, PLD3, PLEC,
PLEKHA7, PLEKHA8, PLEKHA8P1, PLEKHB2, PLEKHG2, PLEKHH3, PLEKHJ1, PLEKHM3, PLK2, PLOD3, PLPP3, PLS1, PLS3, PMF1, PMF1-BGLAP, PMPCA, PMS1, PMS2, PMS2P5, PMVK, PNISR, PNKP, PNMA1, PNN, PNO1,
PNPLA8, PNPO, PNPT1, POC1B, POC1B-GALNT4, POFUT2, POFUT3, POFUT4, POGZ, POLA2, POLD1, POLD3, POLD4, POLDIP3, POLE3, POLG, POLG2, POLR1A, POLR1B, POLR1F, POLR1G, POLR2A, POLR2C, POLR2F, POLR2H,
POLR2I, POLR2J2, POLR2J4, POLR2K, POLR2L, POLR3A, POLR3B, POLR3D, POLR3E, POLR3F, POLR3K, POLRMT, POMT1, PON2, POP4, POP7, POR, POU2F1, POU2F2, PPFIA3, PPIA, PPIB, PPID, PPIG, PPIL1,
PPIL3, PPM1D, PPM1G, PPM1N, PPME1, PPOX, PPP1CB, PPP1CC, PPP1R13L, PPP1R14A, PPP1R14B, PPP1R15A, PPP1R15B, PPP1R27, PPP1R35, PPP1R37, PPP1R3C, PPP1R8, PPP1R9B, PPP2CA, PPP2CB, PPP2R1A, PPP2R3B, PPP2R3C, PPP4R3A,
PPP4R3B, PPP5C, PPP6C, PPP6R1, PPP6R3, PPRC1, PPWD1, PRADC1, PRC1, PRCC, PRDX1, PRDX5, PREB, PRECSIT, PREPL, PRH1-PRR4, PRIM1, PRKAB1, PRKAB2, PRKAG1, PRKAR1A, PRKAR1B, PRKCE, PRKCI, PRKDC,
PRKRA, PRKRIP1, PRMT1, PRMT2, PRMT2IP, PRMT3, PRMT5, PRMT7, PRORP, PROSER3, PRPF18, PRPF31, PRPF40A, PRPF6, PRPF8, PRPSAP1, PRR11, PRR12, PRR13, PRR19, PRRC2C, PRRG2, PRRT2, PRXL2A, PSCA,
PSENEN, PSMA2, PSMA4, PSMA6, PSMB10, PSMB2, PSMB3, PSMB4, PSMB6, PSMB7, PSMC2, PSMC3, PSMC3IP, PSMC4, PSMC5, PSMD1, PSMD11, PSMD12, PSMD3, PSMD4, PSMD8, PSMD9, PSME3, PSMG3, PSTK,
PTBP1, PTCD1, PTCD2, PTCD3, PTDSS2, PTEN, PTGES3, PTGR1, PTGS2, PTK2, PTK6, PTMA, PTP4A1, PTPA, PTPN11, PTPN12, PTPN23, PTPN4, PTPRH, PTRH2, PTRHD1, PUM3, PUS1, PUS10, PVR,
PVT1, PWP1, PWWP2A, PYCR1, PYGO2, PYM1, QPCTL, QTRT1, RAB10, RAB11A, RAB13, RAB18, RAB26, RAB27A, RAB2B, RAB30, RAB34, RAB35, RAB3GAP2, RAB4A, RAB4B, RAB4B-EGLN2, RAB5A, RAB5B, RAB5C,
RAB5IF, RAB8A, RABAC1, RABGGTA, RABIF, RABL6, RAC3, RACK1, RAD1, RAD21, RAD21-AS1, RAD23A, RAD23B, RAD50, RAD51AP1, RAD52, RAD9A, RAD9B, RAF1, RAI1, RANBP10, RANBP2, RANBP3, RANBP6, RAP2B,
RAPGEF6, RARB, RARS1, RBAK, RBAK-RBAKDN, RBBP5, RBCK1, RBIS, RBKS, RBL1, RBM12, RBM12B, RBM12B-AS1, RBM14, RBM14-RBM4, RBM15B, RBM17, RBM18, RBM19, RBM22, RBM27, RBM28, RBM34, RBM39, RBM4,
RBM42, RBM45, RBM48, RBM4B, RBMS2, RBMX, RC3H2, RCC1, RCCD1, RCE1, RCOR3, RDH10, RDM1, RDX, RECQL5, RELB, RESF1, RETREG2, RETSAT, REXO1, REXO4, RFX1, RFX3, RFXANK, RGCC,
RGL2, RGS5, RGS9BP, RHBDD1, RHOB, RHOC, RHOF, RHOG, RHOQ, RHOT2, RHPN1, RHPN1-AS1, RICTOR, RIF1, RILP, RIMOC1, RIN2, RIOK2, RMI1, RMND1, RMRP, RNASE4, RNASEH1, RNASEK, RNASEK-C17orf49,
RND1, RND2, RND3, RNF10, RNF123, RNF13, RNF130, RNF135, RNF139, RNF149, RNF167, RNF187, RNF213, RNF216, RNF216P1, RNF24, RNF25, RNF32, RNF32-DT, RNF41, RNF7, RNFT1, RNFT2, RNH1, RNU11,
RNU12, RNU4ATAC, RNU6ATAC, RO60, ROMO1, RP1L1, RPA1, RPA2, RPAIN, RPE, RPH3AL, RPL10, RPL10A, RPL11, RPL12, RPL13, RPL13A, RPL13AP5, RPL15, RPL18, RPL18A, RPL19, RPL22L1, RPL23, RPL23A,
RPL24, RPL26, RPL26L1, RPL27, RPL27A, RPL28, RPL29, RPL3, RPL30, RPL31, RPL32, RPL35, RPL35A, RPL36, RPL37, RPL37A, RPL38, RPL39, RPL4, RPL41, RPL5, RPL6, RPL7, RPL7A, RPL8,
RPL9, RPLP0, RPLP1, RPN2, RPP14, RPP38, RPP38-DT, RPPH1, RPRD1B, RPS11, RPS12, RPS13, RPS14, RPS15A, RPS16, RPS19, RPS2, RPS20, RPS23, RPS24, RPS26, RPS27, RPS27A, RPS27L, RPS29,
RPS3A, RPS5, RPS6, RPS6KB1, RPS6KB2, RPS6KC1, RPS7, RPS8, RPS9, RPSA, RPTOR, RPUSD4, RRAGA, RRAS, RRM2, RRP15, RRP8, RSAD1, RSF1, RSL1D1, RSL24D1, RSPH3, RSPH6A, RSRC1, RSRC2,
RSRP1, RTEL1, RTEL1-TNFRSF6B, RTL8A, RTN2, RTN4, RTN4RL1, RTTN, RUNDC1, RUSC1-AS1, RUSC2, RUSF1, RUVBL1, RUVBL2, RWDD1, RXYLT1, S100A10, S100A13, S100A2, S100A4, S100A6, S100PBP, SACK1D, SACK1E, SACM1L,
SAE1, SAFB, SAFB2, SAMD10, SAMD4B, SAMHD1, SAP30BP, SAR1B, SARS2, SART1, SAT1, SAV1, SAYSD1, SBDSP1, SCAF1, SCAF11, SCAF8, SCAMP2, SCAMP3, SCAND1, SCAND2P, SCARNA16, SCARNA2, SCN1B, SCNM1,
SCO1, SCO2, SCRIB, SCRN1, SCRN2, SCYL3, SDAD1, SDC1, SDF2, SDHA, SDHAF1, SDHAF2, SDHAF3, SDHAP1, SDSL, SEC11A, SEC13, SEC14L1, SEC16A, SEC23B, SEC23IP, SEC24C, SEC61B, SEC61G, SECISBP2,
SECISBP2L, SELENOH, SELENOI, SELENOT, SELENOW, SEMA3A, SEMA4B, SENP1, SENP3, SENP3-EIF4A1, SEPTIN2, SEPTIN7, SERP1, SERPINE1, SERPINH1, SERTAD1, SERTAD3, SETD1A, SETD1B, SETD5, SETDB1, SF1, SF3A2, SF3A3, SF3B3,
SF3B4, SF3B6, SFN, SFR1, SFSWAP, SFTPA2, SGMS1, SGSM2, SGTA, SH2D5, SH3BP5L, SH3YL1, SHARPIN, SHBG, SHC1, SHF, SHLD1, SHOC2, SHPK, SIAH2, SINHCAF, SIPA1, SIPA1L3, SIRAL1, SIRT2,
SIRT4, SIRT5, SIX5, SKA2, SKIL, SLC15A4, SLC16A5, SLC1A5, SLC22A4, SLC25A11, SLC25A19, SLC25A22, SLC25A25, SLC25A28, SLC25A3, SLC25A32, SLC25A39, SLC25A44, SLC25A45, SLC25A51, SLC25A53, SLC25A6, SLC27A4, SLC2A11, SLC2A4,
SLC2A4RG, SLC30A5, SLC30A6, SLC33A1, SLC33A2, SLC35A3, SLC35A4, SLC35A5, SLC35B1, SLC35B4, SLC35E3, SLC36A1, SLC38A2, SLC39A1, SLC39A10, SLC39A13, SLC39A3, SLC39A9, SLC3A1, SLC3A2, SLC44A1, SLC45A4, SLC49A4, SLC4A1AP, SLC50A1,
SLC51B, SLC5A11, SLC5A6, SLC60A2, SLC61A1, SLC7A11, SLC7A2, SLC7A5, SLC7A6, SLC7A6OS, SLC9A1, SLF1, SLTM, SLX4, SLX4IP, SMAD3, SMAD6, SMARCA4, SMARCAD1, SMARCC2, SMARCD2, SMARCE1, SMC3, SMC4, SMC5,
SMCR8, SMG1, SMG5, SMG7, SMG7-AS1, SMG8, SMG9, SMIM11, SMIM26, SMU1, SMURF2, SMYD4, SNAP29, SNAP47, SNAPC4, SNAPC5, SNAR-E, SNAR-G1, SNAR-G2, SNF8, SNHG1, SNHG11, SNHG12, SNHG15, SNHG20,
SNHG29, SNHG3, SNHG32, SNHG4, SNHG7, SNHG8, SNHG9, SNORA10, SNORA13, SNORA14B, SNORA16A, SNORA17A, SNORA17B, SNORA21, SNORA24, SNORA3A, SNORA44, SNORA50C, SNORA57, SNORA6, SNORA61, SNORA64, SNORA67, SNORA70, SNORA71D,
SNORA71E, SNORA78, SNORA7A, SNORA84, SNORA9, SNORD101, SNORD104, SNORD12, SNORD12B, SNORD12C, SNORD16, SNORD18A, SNORD1C, SNORD2, SNORD22, SNORD24, SNORD25, SNORD26, SNORD27, SNORD28, SNORD29, SNORD30, SNORD31, SNORD32A, SNORD33,
SNORD34, SNORD35A, SNORD35B, SNORD36A, SNORD36B, SNORD36C, SNORD42A, SNORD42B, SNORD43, SNORD44, SNORD46, SNORD47, SNORD48, SNORD49A, SNORD49B, SNORD4B, SNORD52, SNORD54, SNORD55, SNORD58C, SNORD60, SNORD61, SNORD65, SNORD68, SNORD74,
SNORD75, SNORD76, SNORD77, SNORD79, SNORD80, SNORD81, SNORD95, SNORD96A, SNORD99, SNRNP25, SNRNP27, SNRNP35, SNRNP70, SNRPA, SNRPB, SNRPB2, SNRPD2, SNRPD3, SNRPE, SNRPF, SNRPG, SNUPN, SNX1, SNX13, SNX16,
SNX17, SNX5, SOCS3, SOCS4, SOS1, SOST, SOX12, SOX9, SP1, SP2, SP3, SPACA9, SPAG7, SPAG9, SPAST, SPATA2L, SPATS2, SPCS1, SPDL1, SPECC1, SPEF1, SPEF2, SPG11, SPG21, SPG7,
SPHK1, SPHK2, SPICE1, SPIRE2, SPNS1, SPOP, SPPL2A, SPPL2B, SPPL3, SPR, SPRED2, SPRING1, SPRTN, SPRY4, SPRYD4, SPSB2, SRA1, SRBD1, SRCAP, SREBF1, SREK1IP1, SRFBP1, SRGAP1, SRI, SRP54,
SRP9, SRRT, SRSF1, SRSF10, SRSF2, SRSF3, SRSF7, SRSF9, SSBP1, SSBP2, SSNA1, SSU72, ST13, ST20, ST20-AS1, ST20-MTHFS, STAG3L2, STAM, STAM2, STARD10, STAT3, STAT6, STEEP1, STK11IP, STK25,
STK3, STK36, STK40, STMP1, STN1, STOML2, STPG1, STRA13, STRADA, STRADB, STRAP, STT3A, STT3B, STUB1, STX16, STX16-NPEPL1, STX18, STXBP4, STYXL1, SUCLG1, SUDS3, SUFU, SUGCT, SUGP2, SULT2B1,
SUMF1, SUMF2, SUPT16H, SUPT4H1, SUPT5H, SUPT6H, SUPT7L, SUPV3L1, SURF6, SUZ12P1, SWT1, SYCE2, SYMPK, SYNGR4, SYNRG, SYS1, SYS1-DBNDD2, SYT7, SYVN1, TACO1, TADA2A, TADA3, TAF11, TAF12, TAF15,
TAF1B, TAF2, TAF3, TAF5, TAF6, TAF7, TAGLN2, TAMM41, TAOK2, TARBP2, TARDBP, TARS1, TARS2, TAS1R1, TATDN3, TAX1BP3, TBC1D12, TBC1D17, TBC1D19, TBC1D32, TBC1D5, TBCB, TBCD, TBCK, TBK1,
TBL1X, TBL2, TBL3, TBX18, TBX3, TCEA1, TCERG1, TCF12, TCF3, TCHP, TCIM, TCP1, TCP11L1, TCTN3, TDG, TDP2, TDRKH, TEAD1, TEDC1, TEFM, TEN1, TEN1-CDK3, TENT2, TEPSIN, TERC,
TES, TEX10, TFAP4, TFB2M, TFCP2, TFE3, TFPI2, TFPT, TGFB1, TGFB2, TGFBR2, TGOLN2, TGS1, THADA, THAP10, THAP11, THAP2, THAP5, THAP7, THAP7-AS1, THAP8, THBD, THEM4, THG1L, THNSL1,
THOC2, THOC3, THOC6, THRAP3, THSD1P1, THUMPD1, TIA1, TIAL1, TICRR, TIGD1, TIGD5, TIGD6, TIMCC, TIMELESS, TIMM10, TIMM13, TIMM17A, TIMM22, TIMM29, TIMM50, TIMM9, TIMMDC1, TIPIN, TK1, TLCD1,
TLCD2, TLE3, TM2D3, TM4SF1, TM4SF20, TM7SF2, TM9SF1, TMA16, TMBIM4, TMBIM6, TMC7, TMED2, TMED4, TMED9, TMEM101, TMEM105, TMEM106B, TMEM116, TMEM126B, TMEM128, TMEM141, TMEM143, TMEM160, TMEM167B, TMEM179B,
TMEM18, TMEM183A, TMEM183BP, TMEM184A, TMEM203, TMEM208, TMEM209, TMEM230, TMEM238, TMEM242, TMEM248, TMEM250, TMEM255A, TMEM259, TMEM260, TMEM39A, TMEM41A, TMEM43, TMEM63A, TMEM68, TMEM69, TMEM79, TMEM80, TMEM91, TMEM94,
TMPO, TMSB10, TMSB4X, TMTC2, TMUB2, TNFAIP1, TNFRSF10B, TNFRSF10D, TNFRSF12A, TNFRSF1A, TNFSF15, TNKS2, TNPO2, TNPO3, TNS3, TNS4, TOB1, TOB2, TOLLIP, TOMM20, TOMM22, TOMM40, TOMM40L, TOMM5, TOMM6,
TOMM7, TOMM70, TOP2A, TOP3A, TOP3B, TOR1AIP1, TOR2A, TOR3A, TOR4A, TOX4, TP53, TP53I13, TP53I3, TPD52L2, TPGS1, TPI1P2, TPM1, TPM2, TPP1, TPR, TPRKB, TRA2A, TRA2B, TRAF2, TRAF4,
TRAF7, TRAK2, TRAPPC12, TRAPPC13, TRAPPC2L, TRAPPC3, TRAPPC6B, TRAPPC9, TRDMT1, TRIAP1, TRIB1, TRIM23, TRIM25, TRIM28, TRIM34, TRIM37, TRIM41, TRIM46, TRIM47, TRIM52, TRIM65, TRIP12, TRIP4, TRIT1, TRMO,
TRMT1, TRMT10C, TRMT112, TRMT1L, TRMT61B, TRMU, TRNAU1AP, TRPC4AP, TRUB1, TRUB2, TSACC, TSC1, TSC2, TSC22D4, TSEN15, TSEN2, TSEN34, TSEN54, TSFM, TSG101, TSLIG3A, TSLIG3C, TSN, TSNAX, TSNAX-DISC1,
TSNAXIP1, TSPAN15, TSPAN31, TSPAN4, TSR1, TSR3, TSSC4, TTC19, TTC21A, TTC21B, TTC23, TTC23L, TTC31, TTC32, TTC4, TTC41P, TTC5, TTC8, TTC9B, TTC9C, TTI1, TTI2, TUBA1A, TUBA1B, TUBA1C,
TUBB3, TUBB4B, TUBD1, TUBG2, TUBGCP2, TUBGCP5, TUFM, TUFT1, TULP3, TUT1, TVP23B, TWNK, TXN, TXNDC17, TXNDC9, TXNL1, TXNRD1, TYMP, TYW1B, TYW5, U2AF1L4, U2AF2, U2SURP, UBA2, UBALD2,
UBAP1, UBAP2, UBAP2L, UBB, UBC, UBE2B, UBE2D2, UBE2F, UBE2F-SCLY, UBE2G1, UBE2M, UBE2O, UBE2Q1, UBE2R2, UBE2S, UBE2V2, UBE2Z, UBE3B, UBFD1, UBLCP1, UBN2, UBOX5, UBQLN1, UBQLN4, UBR4,
UBTD1, UBTF, UBXN1, UCHL5, UCK2, UEVLD, UFC1, UFSP1, UGCG, UGDH, UGGT1, UGT2B7, UIMC1, ULK4, UMPS, UNC45A, UNC50, UNC93B1, UNK, UPF2, UPP1, UQCC1, UQCC3, UQCC5, UQCC6,
UQCRC2, UQCRQ, UROS, USF1, USF2, USP1, USP15, USP21, USP3, USP30, USP31, USP32, USP36, USP37, USP39, USP40, USP42, USP5, USP8, USP9X, USPL1, UTP15, UTP18, UTP25, UTP3,
VAC14, VAMP1, VAMP4, VASP, VAT1, VCF1, VCF2, VDAC2, VDAC3, VEZF1, VEZT, VGF, VIM, VIRMA, VMAC, VMP1, VPS13B, VPS25, VPS26B, VPS28, VPS29, VPS33A, VPS35L, VPS37B, VPS41,
VPS45, VPS50, VPS53, VPS72, VPS9D1, VRK2, VRK3, VSTM2B, VTA1, VTI1A, VTRNA1-1, VTRNA1-2, VTRNA1-3, VTRNA2-1, WASH2P, WASHC2C, WASHC4, WASHC5, WASL, WBP1, WBP2, WBP4, WDFY1, WDHD1, WDPCP,
WDR11, WDR12, WDR13, WDR24, WDR31, WDR36, WDR4, WDR43, WDR5, WDR54, WDR55, WDR5B, WDR62, WDR70, WDR73, WDR74, WDR75, WDR81, WDR83OS, WDR87, WDR89, WDR90, WDR97, WIPF2, WIPI2,
WNK1, WNT9A, WRAP53, WTAP, WWP1, WWTR1-AS1, XAB2, XKR9, XPNPEP3, XPO1, XRCC1, XRCC2, XRCC5, XRN2, XTBD1, YARS1, YARS2, YBX3, YEATS4, YIF1B, YIPF2, YIPF5, YJU2, YLPM1, YWHAE,
YWHAG, YWHAQ, YWHAZ, YY1AP1, ZACN, ZBED11, ZBED5, ZBED8L, ZBTB1, ZBTB11, ZBTB17, ZBTB25, ZBTB37, ZBTB4, ZBTB41, ZBTB45, ZBTB5, ZBTB6, ZBTB7B, ZC3H10, ZC3H14, ZC3H15, ZC3H3, ZC3H4, ZC3H6,
ZC3H8, ZC3HC1, ZCCHC2, ZCCHC3, ZCCHC4, ZCCHC8, ZCCHC9, ZCWPW1, ZDHHC12, ZDHHC5, ZDHHC6, ZER1, ZFAND2A, ZFAND2B, ZFAND5, ZFAS1, ZFAT, ZFC3H1, ZFP3, ZFP36, ZFP36L1, ZFP36L2, ZFP91, ZFP91-CNTF, ZFPL1,
ZFYVE26, ZFYVE27, ZKSCAN1, ZKSCAN2, ZKSCAN4, ZMAT2, ZMIZ1, ZMPSTE24, ZNF114, ZNF12, ZNF140, ZNF143, ZNF146, ZNF165, ZNF174, ZNF175, ZNF180, ZNF181, ZNF2, ZNF205, ZNF207, ZNF212, ZNF224, ZNF226, ZNF227,
ZNF248, ZNF250, ZNF260, ZNF263, ZNF271P, ZNF276, ZNF282, ZNF3, ZNF302, ZNF331, ZNF335, ZNF34, ZNF341, ZNF350, ZNF384, ZNF391, ZNF394, ZNF398, ZNF408, ZNF425, ZNF428, ZNF438, ZNF446, ZNF45, ZNF460,
ZNF461, ZNF473, ZNF497, ZNF507, ZNF511, ZNF513, ZNF518A, ZNF524, ZNF526, ZNF527, ZNF546, ZNF551, ZNF565, ZNF569, ZNF570, ZNF575, ZNF576, ZNF579, ZNF580, ZNF581, ZNF583, ZNF584, ZNF586, ZNF589, ZNF598,
ZNF607, ZNF628, ZNF646, ZNF668, ZNF687, ZNF689, ZNF692, ZNF707, ZNF740, ZNF747, ZNF76, ZNF767P, ZNF770, ZNF782, ZNF787, ZNF79, ZNF800, ZNF805, ZNF827, ZNF830, ZNF837, ZNF839, ZNF846, ZNFX1, ZNHIT1,
ZNHIT2, ZNHIT6, ZNRD2, ZNRF1, ZSCAN22, ZSCAN25, ZSCAN30, ZSCAN32, ZSWIM7, ZWILCH, ZZEF1
